Organism: Saccharomyces cerevisiae S288C
Source: Gene Ontology annotations
Aspect: biological process
Evidence codes: IMP mutant phenotype

Genes annotated directly (1):
- ELO1: involved in, IMP PMID:10850979

Further genes annotated to more specific terms (2):
ELO2, ELO3

GO term: fatty acid elongation, unsaturated fatty acid
Elongation of a fatty acid chain into which one or more C-C double bonds have been introduced.
Identifier: GO:0019368
Parent terms: is a fatty acid elongation
Child terms with annotated genes: fatty acid elongation, monounsaturated fatty acid (3); fatty acid elongation, polyunsaturated fatty acid (3)
